succinyl-CoA hydrolase activity
Macaca mulatta, Gene Ontology annotations

Catalysis of the reaction: H2O + succinyl-CoA = CoA + H+ + succinate.

Identifier: GO:0004778
Parent terms: is a acyl-CoA hydrolase activity
Aspect: molecular function
Evidence codes: IEA electronic annotation

Genes annotated directly (1):
- ACOT8 (acyl-CoA thioesterase 8): enables, IEA
